# Nail patella syndrome

Organism: Homo sapiens
Source: Enrichr library Rare Diseases GeneRIF ARCHS4 Predictions
Set type: genes associated with a disease
Resource: https://www.ncbi.nlm.nih.gov/gene/about-generif

Genes (200):
ACTN1, ADAM9, ADAMTS1, ADAMTS2, ADGRF4, AFAP1, ALCAM, AMIGO2, APBB2, ARHGAP1, ARHGAP29, ARPIN, ARSJ, ATP10D, ATP2B4, BACE1, BCAR3, BDNF, BMPR2, BROX, C5AR2, CA12, CC2D2A, CCBE1, CDC42EP3,
CDC50B, CDCP1, CDH11, CDON, CEP126, CHST3, CHST5, CKAP4, CLIP1, CLMP, COL12A1, COL1A2, COL4A5, COL5A1, COL5A2, COL8A1, COL8A2, COLEC12, CRIM1, CSNK1A1, CTD-2245F17.3, DAW1, DCBLD1, DCUN1D3, DDR2,
DOCK5, DSP, EDNRA, EFNB3, EPG5, ERC1, ERCC4, FAM114A1, FBLIM1, FGF5, FKBP9, FLRT2, FNDC3B, FNIP1, FRMD6, FSTL1, FZD1, GABPB2, GLIS3, GLT8D2, GNG12, GPATCH2, GPR85, GPX8, GREM1,
HEG1, HERC4, INS, IQANK1, IRS1, ITGA3, ITGB1, ITPRIPL2, KIRREL1, KLLN, L3MBTL4, LAMC1, LIPG, LOXL2, LRP10, MAP3K2, MARVELD1, MARVELD2, MEAK7, MEOX2, MGARP, MORN3, MPZL1, MRC2, MTHFD2P1,
MXRA7, MYO1B, MYOF, NEUROD1, NIFKP4, NLRP12, NR2F2, NTN1, NTN4, NXN, OSMR, OXTR, P3H2, PALLD, PAM, PAPSS2, PARVA, PCDHGB5, PDGFA, PERP, PGBD4, PKD2, PLEKHG3, PLOD2, PLXNA3,
POFUT4, POGLUT3, POU4F2, PPP1CB, PPP4R1, PTEN, PTGFRN, PTPN14, PTPRK, PXDN, QPCT, RAB21, RAB22A, RAB3B, RAPH1, RBMS2, REEP3, RGPD5, RHOBTB3, RIN2, RSPH3, SAMD12, SAR1B, SBF2, SCG5,
SEC22B, SERPINB5, SGCB, SGMS2, SIPA1L2, SIX1, SLC25A34, SLC2A3P2, SLC30A7, SLC30A8, SLC4A11, SLCO3A1, SNTB2, SRGAP2B, SSH1, SULF2, SYT14, TANC2, TBC1D24, TBX18, TCF23, TEAD1, TENM4, TGFB2, THBS1,
TIMP2, TLCD2, TMEM154, TMEM263, TMEM33, TMOD3, TMTC2, TMTC3, TNFRSF19, TOR1AIP2, TRAM2, TRIM7, TSPYL1, TTC39B, TULP4, TWSG1, UEVLD, USP53, VEGFC, WLS, WNT5A, WNT5B, ZNF264, ZNF516, ZNF532
